mesonephric tubule
Mus musculus, Alliance of Genome Resources curated wild-type expression

Identifier: EMAPA:16747
Parent terms: part of mesonephros
Child terms with annotated genes: mesonephric tubule of female (60); mesonephric tubule of male (110); cranial mesonephric tubule (51); caudal mesonephric tubule (53)
Aspect: anatomical structure

Genes expressed here (168):
- Acaa1b: (TS17, RNA in situ) PMID:21491542; (TS17, RNA in situ)
- Acox3: (TS17, RNA in situ)
- Acvr2b: (TS18, RNA in situ) PMID:12729564
- Adamts1: (TS18, RNA in situ) PMID:12049787
- Adamts5: (TS17, RNA in situ)
- Aff3: (TS17, RNA in situ)
- Aldh1a2: (TS17, immunohistochemistry) PMID:10570467
- Alx4: (TS17, RNA in situ) PMID:16039644
- Ano1 (anoctamin 1, calcium activated chloride channel): (TS17, RNA in situ)
- Ar: (TS19, immunohistochemistry) PMID:35317954
- Arid5b: (TS15, RNA in situ) PMID:11404092; (TS16, RNA in situ) PMID:11404092
- Arl2bp: (TS17, RNA in situ)
- Bcat1: (TS18, RNA in situ) PMID:1340466
- Bgn: (TS20, immunohistochemistry) PMID:12122449; (TS19, immunohistochemistry) PMID:12122449
- Bmal2: (TS17, RNA in situ)
- Bmp2: (TS15, RNA in situ) PMID:2226202
- Bmp7: (TS18, knock-in reporter) PMID:17936743; (TS17, RNA in situ) PMID:7605753
- Bmpr1b: (TS20, RNA in situ) PMID:7750489
- Calb1: (TS17, immunohistochemistry) PMID:1286620
- Canx: (TS17, RNA in situ)
- Cbln4: (TS17, RNA in situ)
- Ccdc91: (TS17, RNA in situ)
- Ccne2: (TS17, RNA in situ)
- Cd2ap: (TS19, immunohistochemistry) PMID:18177421; (TS18, immunohistochemistry) PMID:18177421
- Cdh1: (TS20, immunohistochemistry) PMID:19269320; (TS20, immunohistochemistry) PMID:10395010; 5 more
- Cdh4: (TS17, RNA in situ); (TS19, immunohistochemistry) PMID:9224674; 1 more
- Cdh6: (TS17, RNA in situ)
- Cdx1 (caudal type homeobox 1): (TS15, immunohistochemistry) PMID:7900985
- Clp1: (TS17, RNA in situ)
- Col4a3 (collagen, type IV, alpha 3): (TS17, RNA in situ)
- Col5a1 (collagen, type V, alpha 1): (TS17, RNA in situ) PMID:17024418
- Col9a1: (TS17, RNA in situ)
- Cpb2: (TS17, RNA in situ)
- Crabp2: (TS17, RNA in situ) PMID:1333403
- Cradd: (TS20, knock-in reporter) PMID:15865046; (TS19, knock-in reporter) PMID:15865046
- Crym (crystallin, mu): (TS17, RNA in situ) PMID:17452023; (TS17, RNA in situ)
- Ctc1: (TS17, RNA in situ)
- Cthrc1: (TS17, RNA in situ)
- Ctnnbip1: (TS17, immunohistochemistry) PMID:17803964
- Ctxn3: (TS17, RNA in situ)
- Dach1: (TS20, immunohistochemistry) PMID:11543628; (TS16, immunohistochemistry) PMID:11543628
- Dag1: (TS19, immunohistochemistry) PMID:17676646
- Dcn: (TS19, immunohistochemistry) PMID:12122449; (TS20, immunohistochemistry) PMID:12122449
- Ddx21: (TS17, RNA in situ)
- Dkk1: (TS19, RNA in situ) PMID:21654186; (TS17, RNA in situ)
- Dll1 (delta like canonical Notch ligand 1): (TS17, RNA in situ) PMID:7671806
- Emid1 (EMI domain containing 1): (TS17, RNA in situ) PMID:10322635
- Emx2: (TS21, RNA in situ) PMID:9453363; (TS20, RNA in situ) PMID:9165114; 3 more
- Enpep: (TS17, RNA in situ)
- Entpd5: (TS17, RNA in situ)
- Epha4: (TS17, RNA in situ)
- Esr2: (TS17, RNA in situ) PMID:10330493
- Fbp1: (TS17, RNA in situ)
- Fn1 (fibronectin 1): (TS20, immunohistochemistry) PMID:8937746
- Foxc1: (TS19, knock-in reporter) PMID:9635428
- Fyttd1: (TS17, RNA in situ)
- Fzd7: (TS17, RNA in situ) PMID:27122540
- Gabpa: (TS15, RNA in situ) PMID:15656975
- Gabpb1: (TS15, RNA in situ) PMID:15656975
- Gdf11: (TS18, RNA in situ) PMID:12729564
- Gfra1: (TS17, knock-in reporter) PMID:23542432
- Gja1: (TS19, immunohistochemistry) PMID:11596006; (TS17, RNA in situ)
- Gli1: (TS21, RNA in situ) PMID:24370450
- Gpd1: (TS17, RNA in situ); (TS17, RNA in situ) PMID:21491542
- Greb1: (TS17, RNA in situ)
- Gtf2f1: (TS17, RNA in situ)
- Gulp1: (TS17, RNA in situ)
- H1f10: (TS21, immunohistochemistry) PMID:28766996
- Hnf1b (HNF1 homeobox B): (TS15, knock-in reporter) PMID:10518496; (TS19, RNA in situ) PMID:1685890
- Hnf4a: (TS19, RNA in situ) PMID:8052626; (TS17, RNA in situ) PMID:8052626; 2 more
- Hoxb3: (TS20, RNA in situ) PMID:1582411
- Hoxb5: (TS20, RNA in situ) PMID:2458220
- Hoxb6: (TS19, RNA in situ) PMID:8104549
- Hoxb7: (TS16, RNA in situ) PMID:1983116; (TS17, RNA in situ) PMID:1983116
- Hoxc8: (TS19, RNA in situ) PMID:15674821
- Hoxd8 (homeobox D8): (TS17, RNA in situ) PMID:1982431
- Hoxd9 (homeobox D9): (TS17, RNA in situ) PMID:2569970
- Hs6st1: (TS17, RNA in situ) PMID:15499561; (TS16, RNA in situ) PMID:15499561
- Hspg2: (TS17, immunohistochemistry) PMID:12122449
- Htra1: (TS20, RNA in situ) PMID:14973287
- Jag1 (jagged 1): (TS17, RNA in situ)
- Krt18: (TS19, immunohistochemistry) PMID:9810706
- Lama1: (TS19, immunohistochemistry) PMID:9808783; (TS19, immunohistochemistry) PMID:17676646; 1 more
- Lamb1: (TS17, RNA in situ) PMID:17452023; (TS17, RNA in situ)
- Lhx1 (LIM homeobox protein 1): (TS17, RNA in situ); (TS17, RNA in situ) PMID:7909459; 2 more
- Lims1: (TS17, RNA in situ)
- Ltbp1: (TS17, RNA in situ)
- Mdm2: (TS21, RNA in situ) PMID:21420949; (TS20, RNA in situ) PMID:21420949; 1 more
- Mecom (MDS1 and EVI1 complex locus): (TS20, RNA in situ) PMID:1893871; (TS15, RNA in situ) PMID:1893871
- Mfap3 (microfibrillar-associated protein 3): (TS17, RNA in situ)
- Mmadhc: (TS19, RNA in situ) PMID:21536470
- Mtap: (TS17, RNA in situ)
- Myo15b: (TS17, RNA in situ)
- Myot: (TS18, RNA in situ) PMID:11335118
- Nampt: (TS17, RNA in situ)
- Napsa: (TS21, RNA in situ) PMID:11575428
- Nf1 (neurofibromin 1): (TS20, immunohistochemistry) PMID:8314000
- Nfs1: (TS17, RNA in situ)
- Notch1 (notch 1): (TS17, immunohistochemistry) PMID:17685488
- Notum: (TS20, RNA in situ) PMID:29428562
- Nphp1: (TS17, RNA in situ)
- Npy: (TS17, RNA in situ)
- Ntrk1: (TS20, immunohistochemistry) PMID:10491653
- Osr2: (TS17, RNA in situ)
- Papss2: (TS17, RNA in situ)
- Pax2: (TS19, RNA in situ) PMID:22223620; (TS19, RNA in situ) PMID:9165114; 15 more
- Pax8: (TS21, RNA in situ) PMID:39629665; (TS17, RNA in situ) PMID:1723950; 1 more
- Pcdh19: (TS17, RNA in situ) PMID:16682261; (TS17, RNA in situ)
- Pcnt: (TS17, RNA in situ)
- Pcsk9: (TS17, RNA in situ)
- Pdgfa: (TS17, RNA in situ)
- Pdgfc: (TS19, immunohistochemistry) PMID:11744381
- Pepd: (TS17, RNA in situ)
- Pid1: (TS17, RNA in situ)
- Pkd1: (TS20, knock-in reporter) PMID:23933588
- Pkd2 (polycystin 2, transient receptor potential cation channel): (TS22, knock-in reporter) PMID:30378388; (TS21, knock-in reporter) PMID:30378388
- Pkhd1: (TS19, immunohistochemistry) PMID:14983006
- Prc1: (TS17, RNA in situ)
- Prdm5: (TS17, RNA in situ)
- Prickle2: (TS17, RNA in situ)
- Prkcz: (TS20, RNA in situ) PMID:16931174
- Psd2: (TS17, RNA in situ)
- Ptbp3: (TS17, RNA in situ) PMID:22260730
- Ptch1: (TS21, RNA in situ) PMID:24370450
- Pth1r: (TS19, RNA in situ) PMID:7524627; (TS20, RNA in situ) PMID:7524627
- Ptp4a1: (TS17, RNA in situ) PMID:10194868
- Ptp4a2 (protein tyrosine phosphatase 4a2): (TS17, RNA in situ)
- Ptpn23: (TS20, knock-in reporter) PMID:19378249
- Rad23b: (TS17, RNA in situ)
- Rbp1: (TS17, RNA in situ) PMID:1966045
- Rdh10 (retinol dehydrogenase 10 (all-trans)): (TS17, RNA in situ) PMID:17849458
- Rdh5: (TS16, RNA in situ) PMID:9539749; (TS18, RNA in situ) PMID:9539749
- Rhoa (ras homolog family member A): (TS17, RNA in situ)
- Rps6ka6 (ribosomal protein S6 kinase A6): (TS17, RNA in situ)
- Sall1: (TS17, RNA in situ) PMID:11231076; (TS16, RNA in situ) PMID:11231076
- Sall3: (TS17, RNA in situ) PMID:11231076; (TS16, RNA in situ) PMID:8798152; 1 more
- Scnn1b: (TS17, RNA in situ); (TS17, RNA in situ) PMID:21491542
- Sema5a: (TS17, RNA in situ)
- Sfrp2: (TS17, RNA in situ) PMID:9739103; (TS17, RNA in situ) PMID:9853965
- Shisa2 (shisa family member 2): (TS15, RNA in situ) PMID:17481602
- Sim2: (TS15, RNA in situ) PMID:8812055
- Six1: (TS17, knock-in reporter) PMID:12834866
- Slc6a20b: (TS17, RNA in situ) PMID:21491542; (TS17, RNA in situ)
- Sox9: (TS23, immunohistochemistry) PMID:32020708; (TS20, immunohistochemistry) PMID:35317954
- Spink1: (TS20, RNA in situ) PMID:18386042; (TS21, knock-in reporter) PMID:18386042; 4 more
- Spred2: (TS17, knock-in reporter) PMID:20882678
- Srrd: (TS17, RNA in situ)
- Stc1: (TS19, immunohistochemistry) PMID:11146507; (TS17, immunohistochemistry) PMID:11146507
- Svopl: (TS17, RNA in situ)
- Tbx2: (TS19, RNA in situ) PMID:22223620
- Tcn2: (TS17, RNA in situ)
- Tgfbi: (TS17, RNA in situ)
- Tgfbr1: (TS17, RNA in situ)
- Tmem100 (transmembrane protein 100): (TS17, RNA in situ)
- Tmprss2: (TS20, RNA in situ) PMID:11169526
- Tmsb4x: (TS15, RNA in situ) PMID:8634336
- Trp53: (TS19, RNA in situ) PMID:21420949; (TS21, RNA in situ) PMID:21420949; 1 more
- Tshz3: (TS17, RNA in situ)
- Unc5cl: (TS17, RNA in situ)
- Uncx: (TS17, RNA in situ) PMID:9286595
- Usp9x: (TS17, RNA in situ)
- Vangl2: (TS19, immunohistochemistry) PMID:20534871; (TS19, immunohistochemistry) PMID:16962386
- Vasn: (TS17, knock-in reporter) PMID:22426063
- Vcan: (TS17, RNA in situ)
- Wnt4: (TS17, RNA in situ); (TS17, RNA in situ) PMID:17452023
- Wt1: (TS15, immunohistochemistry) PMID:15196959
- Ywhab: (TS17, RNA in situ)
- Zfp24: (TS20, RNA in situ) PMID:18096443; (TS17, RNA in situ) PMID:18096443

Further genes annotated to more specific terms (85):
4933409K07Rik, Aadac, Adam12, Alas1, Ascl1, Atp5mc1, Axin2, C1qa, Calcb, Casq2, Cd24a, Cd99l2, Cdh3, Cdkn1a, Cep83, Cltrn, Col18a1, Col4a1, Col6a3, Cpm, Crim1, Csrp1, Cyp4x1, Ddt, Dnajc15,
Edf1, Efnb2, Egfl6, Egr1, Elob, Enc1, Esr1, Exo1, Fbn2, Fgf15, Fgf8, Gap43, Gria4, Ide, Igfbp2, Igfbp7, Iqgap2, Itga4, Itgb8, Kcnj8, Kif5c, Lfng, Lhfpl3, Map1b, Mbtps1,
Meiob, Mmrn1, Mrpl52, Mycn, Nabp1, Ncam1, Ncbp2, Ndufa11, Notch2, Notch3, Npnt, Nts, Ofd1, Pcyox1, Pgr, Plppr4, Pmaip1, Pou3f3, Prss23, Pttg1, Shh, Slc18a1, Slc27a2, Slc3a1, Slc9a2,
Smoc2, Sox17, Spdya, Spint2, Spry2, Tgm5, Tmem147, Uchl1, Vip, Wnt7b
